Organism: Homo sapiens
Source: miEAA, TransmiR Transcription factors precursor

microRNAs (863):
hsa-let-7a-3, hsa-let-7b, hsa-let-7g, hsa-let-7i, hsa-mir-101-1, hsa-mir-101-2, hsa-mir-10392, hsa-mir-10393, hsa-mir-10394, hsa-mir-10395, hsa-mir-10396a, hsa-mir-10397, hsa-mir-10398, hsa-mir-10399, hsa-mir-103a-1, hsa-mir-103a-2, hsa-mir-10400, hsa-mir-10523, hsa-mir-106b, hsa-mir-107, hsa-mir-1178, hsa-mir-1180, hsa-mir-1181, hsa-mir-1182, hsa-mir-1183,
hsa-mir-1184-1, hsa-mir-1184-3, hsa-mir-1199, hsa-mir-1200, hsa-mir-1203, hsa-mir-1204, hsa-mir-1205, hsa-mir-1206, hsa-mir-1207, hsa-mir-12114, hsa-mir-12115, hsa-mir-12119, hsa-mir-12121, hsa-mir-12122, hsa-mir-12126, hsa-mir-12127, hsa-mir-12129, hsa-mir-12130, hsa-mir-12132, hsa-mir-12136, hsa-mir-1224, hsa-mir-1225, hsa-mir-1226, hsa-mir-1227, hsa-mir-1229,
hsa-mir-1233-1, hsa-mir-1233-2, hsa-mir-1234, hsa-mir-1236, hsa-mir-1237, hsa-mir-1238, hsa-mir-1244-1, hsa-mir-1248, hsa-mir-1255a, hsa-mir-1255b-2, hsa-mir-1256, hsa-mir-126, hsa-mir-1266, hsa-mir-1271, hsa-mir-1273c, hsa-mir-1273h, hsa-mir-1276, hsa-mir-1277, hsa-mir-1278, hsa-mir-128-1, hsa-mir-1281, hsa-mir-1284, hsa-mir-1285-1, hsa-mir-1287, hsa-mir-1288,
hsa-mir-1290, hsa-mir-1291, hsa-mir-1292, hsa-mir-1294, hsa-mir-1296, hsa-mir-1301, hsa-mir-1302-10, hsa-mir-1302-11, hsa-mir-1302-2, hsa-mir-1302-3, hsa-mir-1302-4, hsa-mir-1302-5, hsa-mir-1302-8, hsa-mir-1302-9, hsa-mir-1304, hsa-mir-1306, hsa-mir-1307, hsa-mir-130b, hsa-mir-132, hsa-mir-1322, hsa-mir-133a-2, hsa-mir-135b, hsa-mir-140, hsa-mir-141, hsa-mir-142,
hsa-mir-144, hsa-mir-145, hsa-mir-146a, hsa-mir-146b, hsa-mir-1470, hsa-mir-148b, hsa-mir-151a, hsa-mir-152, hsa-mir-153-1, hsa-mir-1537, hsa-mir-1538, hsa-mir-1539, hsa-mir-155, hsa-mir-15a, hsa-mir-16-1, hsa-mir-17, hsa-mir-181c, hsa-mir-181d, hsa-mir-1825, hsa-mir-1843, hsa-mir-185, hsa-mir-186, hsa-mir-18a, hsa-mir-1908, hsa-mir-1909,
hsa-mir-191, hsa-mir-1913, hsa-mir-1914, hsa-mir-1915, hsa-mir-192, hsa-mir-193a, hsa-mir-194-2, hsa-mir-196a-1, hsa-mir-196b, hsa-mir-1972-1, hsa-mir-1976, hsa-mir-199a-1, hsa-mir-199a-2, hsa-mir-199b, hsa-mir-19a, hsa-mir-19b-1, hsa-mir-200c, hsa-mir-208a, hsa-mir-20a, hsa-mir-21, hsa-mir-210, hsa-mir-212, hsa-mir-214, hsa-mir-216a, hsa-mir-219a-1,
hsa-mir-2277, hsa-mir-2278, hsa-mir-2355, hsa-mir-23a, hsa-mir-23b, hsa-mir-24-1, hsa-mir-24-2, hsa-mir-2467, hsa-mir-25, hsa-mir-26a-2, hsa-mir-26b, hsa-mir-27a, hsa-mir-27b, hsa-mir-28, hsa-mir-2861, hsa-mir-2909, hsa-mir-29b-2, hsa-mir-29c, hsa-mir-301a, hsa-mir-301b, hsa-mir-3064, hsa-mir-30b, hsa-mir-30c-1, hsa-mir-30d, hsa-mir-30e,
hsa-mir-3115, hsa-mir-3116-1, hsa-mir-3117, hsa-mir-3120, hsa-mir-3121, hsa-mir-3122, hsa-mir-3124, hsa-mir-3127, hsa-mir-3128, hsa-mir-3130-2, hsa-mir-3134, hsa-mir-3135a, hsa-mir-3136, hsa-mir-3137, hsa-mir-3138, hsa-mir-3139, hsa-mir-3140, hsa-mir-3142, hsa-mir-3143, hsa-mir-3146, hsa-mir-3148, hsa-mir-3150a, hsa-mir-3150b, hsa-mir-3151, hsa-mir-3153,
hsa-mir-3154, hsa-mir-3155a, hsa-mir-3157, hsa-mir-3158-1, hsa-mir-3159, hsa-mir-3160-1, hsa-mir-3161, hsa-mir-3162, hsa-mir-3163, hsa-mir-3164, hsa-mir-3165, hsa-mir-3171, hsa-mir-3173, hsa-mir-3175, hsa-mir-3176, hsa-mir-3177, hsa-mir-3180-1, hsa-mir-3180-2, hsa-mir-3180-3, hsa-mir-3180-4, hsa-mir-3180-5, hsa-mir-3181, hsa-mir-3183, hsa-mir-3184, hsa-mir-3185,
hsa-mir-3188, hsa-mir-3190, hsa-mir-3191, hsa-mir-3192, hsa-mir-3193, hsa-mir-3194, hsa-mir-3195, hsa-mir-3196, hsa-mir-3197, hsa-mir-3198-1, hsa-mir-3198-2, hsa-mir-3199-2, hsa-mir-32, hsa-mir-3202-1, hsa-mir-320a, hsa-mir-320b-1, hsa-mir-320b-2, hsa-mir-320e, hsa-mir-324, hsa-mir-326, hsa-mir-330, hsa-mir-335, hsa-mir-339, hsa-mir-33a, hsa-mir-340,
hsa-mir-342, hsa-mir-345, hsa-mir-3605, hsa-mir-3609, hsa-mir-361, hsa-mir-3610, hsa-mir-3611, hsa-mir-3613, hsa-mir-3614, hsa-mir-3615, hsa-mir-3618, hsa-mir-3619, hsa-mir-3620, hsa-mir-3621, hsa-mir-3646, hsa-mir-3648-2, hsa-mir-3651, hsa-mir-3652, hsa-mir-3654, hsa-mir-3655, hsa-mir-3657, hsa-mir-3658, hsa-mir-3662, hsa-mir-3667, hsa-mir-3671,
hsa-mir-3675, hsa-mir-3677, hsa-mir-3678, hsa-mir-3680-1, hsa-mir-3680-2, hsa-mir-3684, hsa-mir-3688-2, hsa-mir-3691, hsa-mir-3692, hsa-mir-3714, hsa-mir-378a, hsa-mir-378d-2, hsa-mir-378e, hsa-mir-378h, hsa-mir-3908, hsa-mir-3909, hsa-mir-3912, hsa-mir-3913-1, hsa-mir-3913-2, hsa-mir-3916, hsa-mir-3917, hsa-mir-3922, hsa-mir-3925, hsa-mir-3926-1, hsa-mir-3928,
hsa-mir-3936, hsa-mir-3939, hsa-mir-3940, hsa-mir-3941, hsa-mir-3942, hsa-mir-3944, hsa-mir-3960, hsa-mir-3978, hsa-mir-423, hsa-mir-425, hsa-mir-4256, hsa-mir-4257, hsa-mir-4258, hsa-mir-4263, hsa-mir-4284, hsa-mir-4292, hsa-mir-4295, hsa-mir-4296, hsa-mir-4306, hsa-mir-4308, hsa-mir-4312, hsa-mir-4315-1, hsa-mir-4315-2, hsa-mir-4326, hsa-mir-4422,
hsa-mir-4425, hsa-mir-4427, hsa-mir-4434, hsa-mir-4435-1, hsa-mir-4435-2, hsa-mir-4438, hsa-mir-4439, hsa-mir-4440, hsa-mir-4441, hsa-mir-4442, hsa-mir-4444-1, hsa-mir-4446, hsa-mir-4448, hsa-mir-4449, hsa-mir-4453, hsa-mir-4466, hsa-mir-4467, hsa-mir-4469, hsa-mir-4470, hsa-mir-4477b, hsa-mir-4479, hsa-mir-4480, hsa-mir-4482, hsa-mir-4485, hsa-mir-4489,
hsa-mir-4496, hsa-mir-4498, hsa-mir-4499, hsa-mir-4503, hsa-mir-4504, hsa-mir-4505, hsa-mir-4506, hsa-mir-4508, hsa-mir-4511, hsa-mir-4512, hsa-mir-4513, hsa-mir-4514, hsa-mir-4515, hsa-mir-4517, hsa-mir-4519, hsa-mir-451a, hsa-mir-4520-2, hsa-mir-4522, hsa-mir-4523, hsa-mir-4525, hsa-mir-4526, hsa-mir-4530, hsa-mir-4533, hsa-mir-4534, hsa-mir-4536-1,
hsa-mir-4536-2, hsa-mir-454, hsa-mir-4632, hsa-mir-4633, hsa-mir-4635, hsa-mir-4638, hsa-mir-4639, hsa-mir-4640, hsa-mir-4641, hsa-mir-4642, hsa-mir-4644, hsa-mir-4645, hsa-mir-4646, hsa-mir-4647, hsa-mir-4648, hsa-mir-4650-1, hsa-mir-4650-2, hsa-mir-4651, hsa-mir-4654, hsa-mir-4655, hsa-mir-4657, hsa-mir-4658, hsa-mir-4659a, hsa-mir-4660, hsa-mir-4663,
hsa-mir-4664, hsa-mir-4665, hsa-mir-4667, hsa-mir-4668, hsa-mir-4673, hsa-mir-4674, hsa-mir-4676, hsa-mir-4677, hsa-mir-4680, hsa-mir-4681, hsa-mir-4683, hsa-mir-4685, hsa-mir-4687, hsa-mir-4688, hsa-mir-4690, hsa-mir-4695, hsa-mir-4700, hsa-mir-4703, hsa-mir-4706, hsa-mir-4707, hsa-mir-4709, hsa-mir-4714, hsa-mir-4716, hsa-mir-4720, hsa-mir-4721,
hsa-mir-4723, hsa-mir-4724, hsa-mir-4726, hsa-mir-4727, hsa-mir-4728, hsa-mir-4729, hsa-mir-4730, hsa-mir-4731, hsa-mir-4732, hsa-mir-4733, hsa-mir-4734, hsa-mir-4736, hsa-mir-4738, hsa-mir-4741, hsa-mir-4742, hsa-mir-4743, hsa-mir-4744, hsa-mir-4745, hsa-mir-4747, hsa-mir-4748, hsa-mir-4749, hsa-mir-4750, hsa-mir-4753, hsa-mir-4754, hsa-mir-4755,
hsa-mir-4756, hsa-mir-4757, hsa-mir-4758, hsa-mir-4761, hsa-mir-4762, hsa-mir-4763, hsa-mir-4764, hsa-mir-4765, hsa-mir-4766, hsa-mir-4767, hsa-mir-4769, hsa-mir-4771-2, hsa-mir-4774, hsa-mir-4775, hsa-mir-4777, hsa-mir-4779, hsa-mir-4781, hsa-mir-4782, hsa-mir-4784, hsa-mir-4785, hsa-mir-4786, hsa-mir-4793, hsa-mir-4795, hsa-mir-4796, hsa-mir-4797,
hsa-mir-4799, hsa-mir-4800, hsa-mir-4802, hsa-mir-4803, hsa-mir-4804, hsa-mir-484, hsa-mir-486-1, hsa-mir-491, hsa-mir-492, hsa-mir-4999, hsa-mir-499a, hsa-mir-5001, hsa-mir-5003, hsa-mir-5004, hsa-mir-5006, hsa-mir-5009, hsa-mir-5047, hsa-mir-505, hsa-mir-5087, hsa-mir-5088, hsa-mir-5089, hsa-mir-5090, hsa-mir-5091, hsa-mir-5093, hsa-mir-5094,
hsa-mir-5187, hsa-mir-5188, hsa-mir-5189, hsa-mir-5190, hsa-mir-5192, hsa-mir-5193, hsa-mir-5194, hsa-mir-544b, hsa-mir-548a-3, hsa-mir-548aa-2, hsa-mir-548ac, hsa-mir-548ag-2, hsa-mir-548al, hsa-mir-548an, hsa-mir-548ar, hsa-mir-548as, hsa-mir-548au, hsa-mir-548aw, hsa-mir-548b, hsa-mir-548bb, hsa-mir-548c, hsa-mir-548d-1, hsa-mir-548e, hsa-mir-548f-1, hsa-mir-548j,
hsa-mir-548k, hsa-mir-548l, hsa-mir-548n, hsa-mir-548o-2, hsa-mir-548s, hsa-mir-548t, hsa-mir-548u, hsa-mir-550a-1, hsa-mir-550a-2, hsa-mir-550a-3, hsa-mir-551a, hsa-mir-553, hsa-mir-554, hsa-mir-555, hsa-mir-556, hsa-mir-5571, hsa-mir-558, hsa-mir-5581, hsa-mir-5585, hsa-mir-5587, hsa-mir-5588, hsa-mir-562, hsa-mir-564, hsa-mir-568, hsa-mir-5680,
hsa-mir-5684, hsa-mir-569, hsa-mir-5690, hsa-mir-5692b, hsa-mir-5692c-2, hsa-mir-5695, hsa-mir-5697, hsa-mir-5698, hsa-mir-5703, hsa-mir-5706, hsa-mir-571, hsa-mir-572, hsa-mir-576, hsa-mir-5787, hsa-mir-579, hsa-mir-580, hsa-mir-581, hsa-mir-583, hsa-mir-584, hsa-mir-586, hsa-mir-589, hsa-mir-590, hsa-mir-591, hsa-mir-593, hsa-mir-596,
hsa-mir-597, hsa-mir-598, hsa-mir-601, hsa-mir-602, hsa-mir-604, hsa-mir-606, hsa-mir-607, hsa-mir-6070, hsa-mir-6077, hsa-mir-6079, hsa-mir-608, hsa-mir-6080, hsa-mir-6081, hsa-mir-6084, hsa-mir-6089-1, hsa-mir-6089-2, hsa-mir-609, hsa-mir-6090, hsa-mir-611, hsa-mir-612, hsa-mir-6124, hsa-mir-6125, hsa-mir-6132, hsa-mir-6133, hsa-mir-616,
hsa-mir-6165, hsa-mir-619, hsa-mir-621, hsa-mir-623, hsa-mir-624, hsa-mir-625, hsa-mir-626, hsa-mir-627, hsa-mir-628, hsa-mir-630, hsa-mir-632, hsa-mir-635, hsa-mir-636, hsa-mir-637, hsa-mir-638, hsa-mir-640, hsa-mir-641, hsa-mir-642a, hsa-mir-643, hsa-mir-644a, hsa-mir-646, hsa-mir-647, hsa-mir-648, hsa-mir-6501, hsa-mir-6502,
hsa-mir-6504, hsa-mir-6505, hsa-mir-6506, hsa-mir-6508, hsa-mir-6509, hsa-mir-6511a-1, hsa-mir-6511b-1, hsa-mir-6511b-2, hsa-mir-6512, hsa-mir-6513, hsa-mir-6514, hsa-mir-6515, hsa-mir-6516, hsa-mir-652, hsa-mir-6529, hsa-mir-658, hsa-mir-659, hsa-mir-661, hsa-mir-663a, hsa-mir-664a, hsa-mir-664b, hsa-mir-671, hsa-mir-6719, hsa-mir-6721, hsa-mir-6726,
hsa-mir-6727, hsa-mir-6728, hsa-mir-6729, hsa-mir-6730, hsa-mir-6731, hsa-mir-6732, hsa-mir-6733, hsa-mir-6734, hsa-mir-6735, hsa-mir-6736, hsa-mir-6737, hsa-mir-6738, hsa-mir-6739, hsa-mir-6740, hsa-mir-6741, hsa-mir-6742, hsa-mir-6743, hsa-mir-6744, hsa-mir-6745, hsa-mir-6747, hsa-mir-6748, hsa-mir-6749, hsa-mir-6750, hsa-mir-6751, hsa-mir-6752,
hsa-mir-6753, hsa-mir-6754, hsa-mir-6755, hsa-mir-6756, hsa-mir-6757, hsa-mir-6758, hsa-mir-6759, hsa-mir-6762, hsa-mir-6763, hsa-mir-6764, hsa-mir-6766, hsa-mir-6767, hsa-mir-6768, hsa-mir-6769a, hsa-mir-6769b, hsa-mir-6770-1, hsa-mir-6770-3, hsa-mir-6771, hsa-mir-6772, hsa-mir-6773, hsa-mir-6774, hsa-mir-6775, hsa-mir-6776, hsa-mir-6779, hsa-mir-6780b,
hsa-mir-6781, hsa-mir-6782, hsa-mir-6783, hsa-mir-6784, hsa-mir-6785, hsa-mir-6786, hsa-mir-6787, hsa-mir-6789, hsa-mir-6790, hsa-mir-6791, hsa-mir-6793, hsa-mir-6795, hsa-mir-6796, hsa-mir-6797, hsa-mir-6798, hsa-mir-6799, hsa-mir-6801, hsa-mir-6802, hsa-mir-6803, hsa-mir-6804, hsa-mir-6805, hsa-mir-6806, hsa-mir-6807, hsa-mir-6808, hsa-mir-6809,
hsa-mir-6810, hsa-mir-6811, hsa-mir-6812, hsa-mir-6813, hsa-mir-6816, hsa-mir-6818, hsa-mir-6819, hsa-mir-6820, hsa-mir-6821, hsa-mir-6822, hsa-mir-6824, hsa-mir-6825, hsa-mir-6826, hsa-mir-6829, hsa-mir-6831, hsa-mir-6832, hsa-mir-6833, hsa-mir-6834, hsa-mir-6835, hsa-mir-6836, hsa-mir-6837, hsa-mir-6838, hsa-mir-6839, hsa-mir-6840, hsa-mir-6842,
hsa-mir-6844, hsa-mir-6847, hsa-mir-6848, hsa-mir-6849, hsa-mir-6850, hsa-mir-6851, hsa-mir-6852, hsa-mir-6853, hsa-mir-6854, hsa-mir-6855, hsa-mir-6856, hsa-mir-6857, hsa-mir-6859-1, hsa-mir-6859-3, hsa-mir-6860, hsa-mir-6861, hsa-mir-6862-1, hsa-mir-6862-2, hsa-mir-6863, hsa-mir-6864, hsa-mir-6865, hsa-mir-6866, hsa-mir-6868, hsa-mir-6869, hsa-mir-6870,
hsa-mir-6871, hsa-mir-6873, hsa-mir-6874, hsa-mir-6876, hsa-mir-6877, hsa-mir-6878, hsa-mir-6879, hsa-mir-6880, hsa-mir-6881, hsa-mir-6882, hsa-mir-6883, hsa-mir-6884, hsa-mir-6885, hsa-mir-6888, hsa-mir-6889, hsa-mir-6890, hsa-mir-6892, hsa-mir-6893, hsa-mir-6894, hsa-mir-6895, hsa-mir-7-1, hsa-mir-7106, hsa-mir-7108, hsa-mir-7109, hsa-mir-7110,
hsa-mir-7111, hsa-mir-7112, hsa-mir-7114, hsa-mir-7150, hsa-mir-7161, hsa-mir-718, hsa-mir-744, hsa-mir-760, hsa-mir-761, hsa-mir-762, hsa-mir-765, hsa-mir-7703, hsa-mir-7705, hsa-mir-7706, hsa-mir-7843, hsa-mir-7845, hsa-mir-7846, hsa-mir-7847, hsa-mir-7850, hsa-mir-7851, hsa-mir-7854, hsa-mir-7856, hsa-mir-7974, hsa-mir-7976, hsa-mir-8055,
hsa-mir-8057, hsa-mir-8059, hsa-mir-8063, hsa-mir-8064, hsa-mir-8066, hsa-mir-8072, hsa-mir-8074, hsa-mir-8075, hsa-mir-8077, hsa-mir-8085, hsa-mir-8086, hsa-mir-877, hsa-mir-885, hsa-mir-9-2, hsa-mir-9-3, hsa-mir-922, hsa-mir-92a-1, hsa-mir-93, hsa-mir-933, hsa-mir-935, hsa-mir-937, hsa-mir-938, hsa-mir-939, hsa-mir-940, hsa-mir-941-1,
hsa-mir-941-2, hsa-mir-941-3, hsa-mir-941-4, hsa-mir-941-5, hsa-mir-942, hsa-mir-943, hsa-mir-95, hsa-mir-9718, hsa-mir-9851, hsa-mir-9898, hsa-mir-9902-1, hsa-mir-9983, hsa-mir-9986

microRNA set: ELF1
